Relations of Homo sapiens DZIP1 in curated interaction databases, through Pathway Commons

DZIP1 interacts with CAMK2A (IntAct/BioGRID) [PMID 32707033]; CAMK2G (IntAct/BioGRID) [PMID 32707033]; CAV1 (BioGRID) [PMID 34079125]; CBY1 (BioGRID) [PMID 33961781]; CD6 (BioGRID) [PMID 33961781]; CEP63 (IntAct) [PMID 35709258]; CXADR (BioGRID) [PMID 34079125]; DAZ1 (IntAct/BioGRID/HPRD) [PMID 12511597, 15081113]; DAZ4 (HPRD) [PMID 12511597]; DNAJC5 (BioGRID) [PMID 33957083]; FLOT1 (BioGRID) [PMID 34079125]; GJA1 (BioGRID) [PMID 34079125]; GSK3B (IntAct/DIP) [PMID 25860027]; HMGB2 (IntAct/BioGRID) [PMID 30021884]; HNRNPH1 (BioGRID) [PMID 26760575]; HOOK2 (IntAct) [PMID 34882091]; LUC7L2 (IntAct/BioGRID) [PMID 32296183]; LYN (BioGRID) [PMID 34079125]; MCC (BioGRID) [PMID 33961781]; MECOM (BioGRID) [PMID 23858473]; MOS (IntAct/BioGRID) [PMID 32296183]; NPM1 (BioGRID) [PMID 23402259]; NTRK2 (IntAct/BioGRID) [PMID 35384245]; OCLN (BioGRID) [PMID 34079125]; OPTN (IntAct/BioGRID) [PMID 23414517].
DZIP1 interacts with PARD3 (BioGRID) [PMID 34079125]; PER2 (BioGRID) [PMID 33961781]; PKHD1 (BioGRID) [PMID 34079125]; PPP1R18 (IntAct/BioGRID) [PMID 32296183]; PPP2R5A (IntAct/BioGRID) [PMID 21878643, 32296183]; PPP2R5B (IntAct) [PMID 21878643]; PPP2R5C (IntAct) [PMID 21878643]; PPP2R5D (IntAct) [PMID 21878643]; PPP2R5E (IntAct) [PMID 21878643]; PRPF40A (IntAct/BioGRID) [PMID 32296183]; RAB35 (BioGRID) [PMID 34079125]; RARA (BioGRID) [PMID 23402259]; RND1 (BioGRID) [PMID 31871319]; TIAM1 (IntAct) [PMID 35914814]; TNS2 (IntAct/BioGRID) [PMID 32296183]; TRIM25 (BioGRID) [PMID 29117863]; UTP3 (IntAct/BioGRID) [PMID 30021884]; YWHAB (IntAct/BioGRID) [PMID 36931259]; YWHAG (IntAct/BioGRID) [PMID 28514442, 33961781, 36931259]; YWHAH (IntAct/BioGRID) [PMID 36931259]; YWHAQ (IntAct/BioGRID) [PMID 36931259]; YWHAZ (IntAct/BioGRID) [PMID 36931259]; ZCCHC10 (BioGRID) [PMID 33961781].
DZIP1 is in a complex with CEP164 (CORUM) [PMID 23955340]; GLI3 (CORUM) [PMID 23955340]; IFT88 (CORUM) [PMID 22863007].